non-collagenous component of interstitial matrix
Homo sapiens, Gene Ontology annotations

The non-collagenous component of interstitial extracellular matrices, including glycoprotein like fibronectin and elastin.

Identifier: GO:0140149
Parent terms: is a external encapsulating structure; part of solid phase of interstitial matrix
Child terms with annotated genes: fibronectin fibril (1); elastic fiber (45); tenascin complex (4); matrilin complex (4); thrombospondin complex (5)
Aspect: cellular component
Evidence codes: IDA direct assay; IEA electronic annotation; IMP mutant phenotype; ISS sequence or structural similarity; TAS traceable author statement

Genes annotated directly (151):
- ABI3BP: located in, TAS PMID:36399478
- ADIPOQ: located in, TAS PMID:36399478
- AEBP1 (AE binding protein 1): located in, TAS PMID:36399478
- AMBN: located in, TAS PMID:36399478; TAS PMID:38815936
- AMELX: located in, TAS PMID:36399478
- AMELY: located in, TAS PMID:36399478
- ANOS1: located in, IDA PMID:40546398
- BGLAP: located in, TAS PMID:36399478
- BMPER: located in, TAS PMID:36399478
- BSPH1: located in, TAS PMID:36399478
- CCN1: located in, IDA PMID:23825719; IEA
- CCN2: located in, IDA PMID:23825719; IEA
- CCN3: located in, IDA PMID:23825719; IEA
- CCN4: located in, IDA PMID:23825719; IEA
- CCN5: located in, IDA PMID:23825719; IEA
- CCN6: located in, IDA PMID:23825719; IEA
- CDCP2: located in, TAS PMID:36399478
- CILP (cartilage intermediate layer protein): located in, TAS PMID:36399478
- CILP2: located in, TAS PMID:36399478
- COCH: located in, TAS PMID:36399478
- COMP: located in, TAS PMID:36399478
- CRELD1: located in, TAS PMID:22159717; IDA PMID:33773996
- CRELD2: located in, TAS PMID:22159717; IDA PMID:23956175; IEA
- CRIM1: located in, TAS PMID:36399478
- CRISPLD2: located in, TAS PMID:36399478
- CTHRC1: located in, TAS PMID:36399478
- DMBT1: located in, TAS PMID:36399478
- DMP1: located in, IDA PMID:36399478
- DPT: located in, TAS PMID:36399478
- DSPP: located in, TAS PMID:36399478
- ECM1: located in, TAS PMID:36399478
- EDIL3: located in, TAS PMID:36399478
- EFEMP1: located in, TAS PMID:36399478
- EFEMP2: located in, TAS PMID:36399478
- EGFLAM: located in, TAS PMID:36399478
- ELN: located in, TAS PMID:36399478
- ELSPBP1: located in, TAS PMID:36399478
- EMID1: located in, TAS PMID:36399478
- EYS: located in, TAS PMID:36399478
- FBLN1: located in, TAS PMID:36399478
- FBLN2: located in, TAS PMID:36399478
- FBLN5: located in, TAS PMID:36399478
- FBLN7: located in, TAS PMID:36399478
- FBN1: located in, TAS PMID:36399478
- FBN2: located in, TAS PMID:36399478
- FBN3: located in, TAS PMID:36399478
- FGA: located in, TAS PMID:36399478
- FGB: located in, TAS PMID:36399478
- FGG: located in, TAS PMID:36399478
- FGL1: located in, TAS PMID:36399478
- FGL2: located in, TAS PMID:36399478
- FN1: located in, TAS PMID:36399478
- FNDC1: located in, TAS PMID:36399478
- FNDC7: located in, TAS PMID:36399478
- FNDC8: located in, TAS PMID:36399478
- GAS6: located in, TAS PMID:36399478
- GLDN: located in, TAS PMID:36399478
- HMCN1: located in, TAS PMID:36399478
- HMCN2: located in, TAS PMID:36399478
- IBSP: located in, TAS PMID:36399478
- IGFALS: located in, TAS PMID:36399478
- IGFBP1: located in, TAS PMID:36399478
- IGFBP2: located in, TAS PMID:36399478
- IGFBP3: located in, TAS PMID:36399478
- IGFBP4: located in, TAS PMID:36399478
- IGFBP5 (insulin like growth factor binding protein 5): located in, TAS PMID:36399478
- IGFBP6: located in, TAS PMID:36399478
- IGFBP7: located in, TAS PMID:36399478
- IGFBPL1: located in, TAS PMID:36399478
- IGSF10: located in, TAS PMID:36399478
- KCP: located in, TAS PMID:36399478
- LGI1: located in, TAS PMID:36399478
- LGI2: located in, TAS PMID:36399478
- LGI3 (leucine rich repeat LGI family member 3): located in, TAS PMID:36399478
- LGI4 (leucine rich repeat LGI family member 4): located in, TAS PMID:36399478
- LRG1: located in, TAS PMID:36399478
- LTBP1: located in, TAS PMID:36399478
- LTBP2: located in, TAS PMID:36399478
- LTBP3 (latent transforming growth factor beta binding protein 3): located in, TAS PMID:36399478
- LTBP4 (latent transforming growth factor beta binding protein 4): located in, TAS PMID:36399478
- MATN1: located in, TAS PMID:23962539; TAS PMID:36399478
- MATN2 (matrilin 2): located in, TAS PMID:23962539; TAS PMID:36399478
- MATN3: located in, TAS PMID:23962539; TAS PMID:36399478
- MATN4: located in, TAS PMID:23962539; TAS PMID:36399478
- MEPE: located in, TAS PMID:36399478
- MFAP1: located in, TAS PMID:36399478
- MFAP2: located in, TAS PMID:36399478
- MFAP3: located in, TAS PMID:36399478
- MFAP4 (microfibril associated protein 4): located in, TAS PMID:36399478
- MFAP5 (microfibril associated protein 5): located in, TAS PMID:36399478
- MFGE8 (milk fat globule EGF and factor V/VIII domain containing): located in, TAS PMID:36399478
- MGP: located in, TAS PMID:36399478
- MMRN1: located in, TAS PMID:36399478
- MMRN2: located in, TAS PMID:36399478
- MXRA5: located in, TAS PMID:36399478
- NDNF: located in, TAS PMID:36399478
- NELL2 (neural EGFL like 2): located in, TAS PMID:36399478
- OIT3: located in, TAS PMID:36399478
- OTOG: located in, TAS PMID:22159717; ISS
- OTOL1 (otolin 1): located in, TAS PMID:36399478
- PCOLCE: located in, TAS PMID:36399478
- PCOLCE2: located in, TAS PMID:36399478
- POMZP3: located in, TAS PMID:36399478
- POSTN: located in, TAS PMID:36399478
- PXDN: located in, IDA PMID:19590037; IDA PMID:36399478
- PXDNL: located in, TAS PMID:36399478
- RELN: located in, TAS PMID:36399478
- RSPO1: located in, TAS PMID:36399478
- RSPO2: located in, TAS PMID:36399478
- RSPO3: located in, TAS PMID:36399478
- RSPO4 (R-spondin 4): located in, TAS PMID:36399478
- SBSPON: located in, TAS PMID:36399478
- SLIT1: located in, TAS PMID:22159717; IMP PMID:39768930
- SLIT2: located in, TAS PMID:36399478
- SLIT3: located in, TAS PMID:36399478
- SMOC1: located in, TAS PMID:36399478
- SMOC2: located in, TAS PMID:36399478
- SNED1: located in, TAS PMID:36399478
- SPARC: located in, TAS PMID:36399478
- SPARCL1 (SPARC like 1): located in, TAS PMID:36399478
- SPON1: located in, TAS PMID:36399478
- SPON2: located in, TAS PMID:36399478
- SPP1: located in, TAS PMID:36399478
- SRPX: located in, TAS PMID:36399478
- SRPX2: located in, TAS PMID:36399478
- SVEP1: located in, TAS PMID:36399478
- TECTA: located in, TAS PMID:36399478
- TECTB: located in, TAS PMID:36399478
- TGFBI: located in, TAS PMID:36399478
- THSD4: located in, TAS PMID:36399478
- TINAG: located in, TAS PMID:36399478
- TINAGL1: located in, TAS PMID:36399478
- TNFAIP6: located in, TAS PMID:36399478
- TSPEAR: located in, TAS PMID:22159717; IMP PMID:27736875
- VIT: located in, TAS PMID:36399478
- VWA1: located in, TAS PMID:36399478
- VWA2: located in, TAS PMID:36399478
- VWA3A: located in, TAS PMID:36399478
- VWA3B: located in, TAS PMID:36399478
- VWA5A: located in, TAS PMID:36399478
- VWA5B1: located in, TAS PMID:36399478
- VWA5B2 (von Willebrand factor A domain containing 5B2): located in, TAS PMID:36399478
- VWA7 (von Willebrand factor A domain containing 7): located in, TAS PMID:36399478
- VWCE: located in, TAS PMID:36399478
- VWDE: located in, TAS PMID:36399478
- VWF: located in, TAS PMID:36399478
- ZP1: located in, TAS PMID:36399478
- ZP2: located in, TAS PMID:36399478
- ZP3: located in, TAS PMID:36399478
- ZP4: located in, TAS PMID:36399478
- ZPLD1: located in, TAS PMID:36399478

Further genes annotated to more specific terms (31):
- ADAMTSL3 (ADAMTS like 3)
- ADAMTSL4 (ADAMTS like 4)
- ADAMTSL5 (ADAMTS like 5)
- BGN (biglycan)
- COL16A1 (collagen type XVI alpha 1 chain)
- COL18A1 (collagen type XVIII alpha 1 chain)
- COL6A1 (collagen type VI alpha 1 chain)
- COL6A2 (collagen type VI alpha 2 chain)
- COL6A3 (collagen type VI alpha 3 chain)
- COL8A1 (collagen type VIII alpha 1 chain)
- COL8A2 (collagen type VIII alpha 2 chain)
- DCN (decorin)
- EMILIN1 (elastin microfibril interfacer 1)
- EMILIN2 (elastin microfibril interfacer 2)
- EMILIN3 (elastin microfibril interfacer 3)
- HSPG2 (heparan sulfate proteoglycan 2)
- LOX (lysyl oxidase)
- LOXL1 (lysyl oxidase like 1)
- LOXL2 (lysyl oxidase like 2)
- LOXL3 (lysyl oxidase like 3)
- LOXL4 (lysyl oxidase like 4)
- THBS1 (thrombospondin 1)
- THBS2 (thrombospondin 2)
- THBS3 (thrombospondin 3)
- THBS4 (thrombospondin 4)
- TNC (tenascin C)
- TNN (tenascin N)
- TNR (tenascin R)
- TNXB (tenascin XB)
- VCAN (versican)
- VTN (vitronectin)
